Gene set: TOR signaling
Species: Homo sapiens
Database: Harmonizome dataset GO Biological Process Annotations 2025
Description: A series of molecular signals mediated by TOR (Target of rapamycin) proteins, members of the phosphoinositide (PI) 3-kinase related kinase (PIKK) family that act as serine/threonine kinases in response to nutrient availability or growth factors. (Gene Ontology, GO_0031929)
Link: http://amigo.geneontology.org/amigo/term/GO:0031929
Set type: biological process
Association: gene-biological process associations from curated gene annotations
Measurement: association by literature curation

Genes (33):
- MAPKAP1 (MAPK associated protein 1)
- RHEBL1 (RHEB like 1)
- CARD11 (caspase recruitment domain family member 11)
- MTOR (mechanistic target of rapamycin kinase)
- RPS6KA5 (ribosomal protein S6 kinase A5)
- RPS6KA2 (ribosomal protein S6 kinase A2)
- PRR5 (proline rich 5)
- PINK1 (PTEN induced kinase 1)
- MEAK7 (MTOR associated protein MEAK7)
- LAMTOR2 (late endosomal/lysosomal adaptor, MAPK and MTOR activator 2)
- LAMTOR1 (late endosomal/lysosomal adaptor, MAPK and MTOR activator 1)
- RICTOR (RPTOR independent companion of MTOR complex 2)
- AKT1 (AKT serine/threonine kinase 1)
- EIF4EBP2 (eukaryotic translation initiation factor 4E binding protein 2)
- RPS6KA6 (ribosomal protein S6 kinase A6)
- RPS6KB2 (ribosomal protein S6 kinase B2)
- RPS6 (ribosomal protein S6)
- RPS6KA4 (ribosomal protein S6 kinase A4)
- LARP1 (La ribonucleoprotein 1, translational regulator)
- LAMTOR5 (late endosomal/lysosomal adaptor, MAPK and MTOR activator 5)
- GATA3 (GATA binding protein 3)
- RPS6KB1 (ribosomal protein S6 kinase B1)
- CCDC88A (coiled-coil and HOOK domain protein 88A)
- EIF4EBP1 (eukaryotic translation initiation factor 4E binding protein 1)
- SYAP1 (synapse associated protein 1)
- RPTOR (regulatory associated protein of MTOR complex 1)
- RPS6KA3 (ribosomal protein S6 kinase A3)
- LAMTOR4 (late endosomal/lysosomal adaptor, MAPK and MTOR activator 4)
- PRR5L (proline rich 5 like)
- MLST8 (MTOR associated protein MLST8)
- TIPRL (TOR signaling pathway regulator)
- LAMTOR3 (late endosomal/lysosomal adaptor, MAPK and MTOR activator 3)
- RPS6KA1 (ribosomal protein S6 kinase A1)
